Organism: Homo sapiens
Source: DisGeNET, all sources
Class: Pathologic Function

Score 0.1 to 0.3 (21):
AGER AGT ATP5F1D SOD1 SOD2 VKORC1 ADAR APOB GBA1 LDLR SMAD6 RNASEH2A TREX1 SAMHD1 LDLRAP1 IFIH1 ABCG5 ABCG8 RNASEH2B RNASEH2C PCSK9

Disease: Calcification of the aorta
UMLS: C1096249
